biliverdin reductase (NADPH) activity
Rattus norvegicus, Gene Ontology annotations

Catalysis of the reaction: bilirubin IXalpha + NADP+ = biliverdin IXalpha + NADPH + H+.

Identifier: GO:0106277
Synonyms: biliverdin reductase (NADP+) activity
Parent terms: is a biliverdin reductase [NAD(P)H] activity
Aspect: molecular function
Evidence codes: EXP inferred from experiment; IEA electronic annotation; ISO sequence orthology

Genes annotated directly (1):
- Blvra (biliverdin reductase A): enables, EXP PMID:1371282; EXP PMID:8020496; IEA; ISO
